Organism: Homo sapiens
Source: miEAA, miRBase Seed family mature

microRNAs (1):
hsa-miR-664a-3p

microRNA set: AUUCAUU
